HP_INTERPHALANGEAL_JOINT_EROSIONS
Homo sapiens, MSigDB 2026.2.Hs, Human Phenotype Ontology

Interphalangeal joint erosions

Exact source: HP:0006252

Members (6):
- CD244 (CD244 molecule)
- CIITA (class II major histocompatibility complex transactivator)
- IL10 (interleukin 10)
- MMP2 (matrix metallopeptidase 2)
- NFKBIL1 (NFKB inhibitor like 1)
- SLC22A4 (solute carrier family 22 member 4)
